# alpha/beta posterior Kenyon cell

Organism: Drosophila melanogaster
Source: Alliance of Genome Resources curated wild-type expression

Alpha/beta mushroom body neuron that has its dendrites in the dorsal accessory calyx, with no arborization in the main calyx (Aso et al., 2014; Li et al., 2020). It occupies the outermost stratum and the posterior layer at the tip of the alpha and beta lobes (Tanaka et al., 2008). In the shaft region of the alpha lobe, alpha/beta posterior Kenyon cell form mesh-like arrangements, with one or two nodes where axons appear to gather. In the pedunculus, their axons form several bundles, which run through the outermost layer of the central zone. They are the first-born alpha/beta Kenyon cells (Aso et al., 2014). There are around 60-90 of these neurons in each hemisphere (Aso et al., 2014; Takemura et al., 2017; Li et al., 2020). They receive visual input in the dorsal accessory calyx, but this is mainly from local visual interneurons, rather than visual projection neurons (Li et al., 2020).

Genes expressed here (5):
- ey (eyeless): (adult stage, in situ reporter)
- Mef2 (Myocyte enhancer factor 2): (adult stage, in situ reporter)
- neur (neuralized): (adult stage, in situ reporter)
- scb (scab): (adult stage, in situ reporter)
- Tab2 (TAK1-associated binding protein 2): (adult stage, in situ reporter)

Identifier: FBbt:00110931
Synonyms: alpha/beta p KC; alpha/beta p Kenyon cell; alpha/beta pioneer neuron; alpha/beta posterior KC; alpha/beta posterior neuron; alpha/betap
Parent terms: is a alpha/beta Kenyon cell
